Organism: Homo sapiens
Source: Comparative Toxicogenomics Database

Marker or mechanism genes (6):
- ARHGAP31 (Rho GTPase activating protein 31): OMIM 100300
- DLL4 (delta like canonical Notch ligand 4): OMIM 616589
- DOCK6 (dedicator of cytokinesis 6): OMIM 614219
- EOGT (EGF domain specific O-linked N-acetylglucosamine transferase): OMIM 615297
- NOTCH1 (notch receptor 1): OMIM 616028
- RBPJ (recombination signal binding protein for immunoglobulin kappa J region): OMIM 614814

Disease: Adams Oliver syndrome
Identifier: MESH:C538225
